Transcription factor: ERG (ETS transcription factor ERG) (part 3 of 11)
Species: Homo sapiens
Database: UniBind robust binding sites
Method: ChIP-seq peaks with a well-placed motif match, within 1000 bases of a transcription start site; from most of the collection's experiments

Genes with a site, most supported first, continued:
PPP1R14B-AS1, ESRRA, PPP2R5B, ENSG00000290026, RELA, RELA-DT, PACS1, AP006287.2, PC, PPP1CA, RNF169, RAB30, CCDC90B, ENSG00000255234, DLG2, TMEM126B, CTSC, LOC101929174, SRSF8, ENSG00000245552, FDX1, AP001267.2, PRDM10, PRDM10-DT, ATN1,
PEX5, AC018653.1, LOC105369728, ENSG00000291107, STK38L, KLHL42, MANSC4, CCDC91, AC022364.1, ETFBKMT, AC090630.1, GXYLT1, SCAF11, CERS5, IGFBP6, SP1, CBX5, RPL41, DDIT3, MIRLET7I, LINC01465, LNCOG, PPP1R12A, PPP1R12A-AS1, TMTC2,
UBE2N, AMDHD1, CCDC38, CDK17, RPLP0, PXN-AS1, KDM2B, AC084018.1, LINC02985, ENSG00000280138, ARL6IP4, TMED2, ENSG00000247373, PUS1, ENSG00000255992, AL512506.1, MED4, FNDC3A, ENSG00000250299, ENSG00000273784, ENSG00000280734, CCNB1IP1, AL355075.3, ENSG00000259130, TRD-AS1,
DAD1, BAZ1A-AS1, BAZ1A, SRP54, ENSG00000258704, FBXO33, LOC105370460, ENSG00000282885, ENSG00000258537, DDHD1, DDHD1-DT, DLGAP5, PLEKHG3, GPHN, ACOT4, ENSG00000288797, MIDEAS, SETD3, BAG5, COA8, ENSG00000256500, GOLGA8B, KNL1, RAD51, RAD51-AS1,
VPS18, TP53BP1, MAP1A, CTDSPL2, ENSG00000259595, AFG2B, CALML4, CLN6, FEM1B, ENSG00000260657, ADPGK, ADPGK-AS1, PPCDC, ZFAND6, FAH, ABHD17C, MRPS11, MRPL46, WDR93, PEX11A, TTLL13, ENSG00000261147, FAM174B, MCTP2, LRRC28,
FAM234A, WDR90, ENSG00000228201, UBE2I, ZNF598, RNPS1, ENSG00000260778, PAQR4, ZNF213, ZNF213-AS1, LOC105371062, LITAF, AC009133.4, ZNF747, ZNF747-DT, ENSG00000261459, BCL7C, MIR762, ENSG00000246898, CHTF8, DERPC, UTP4, AP1G1, MLKL, CFDP1,
AC009163.7, DYNLRB2, ENSG00000259867, ATMIN, ENSG00000260213, MLYCD, COTL1, FBXO31, RNF166, WDR81, MED31, C17orf100, RNASEK-C17orf49, CLDN7, CNTROB, TRAPPC1, RANGRF, SACK1G, SPAG5, ENSG00000227543, TRAF4, AC010761.2, AC138207.4, TMEM98, ZNHIT3,
ENSG00000265460, GHDC, NAGLU, ENSG00000266929, HSD17B1-AS1, PSMC3IP, AC067852.5, BRCA1, NBR1, ENSG00000267002, ETV4, KPNB1, KPNB1-DT, AC018521.3, NFE2L1, NFE2L1-DT, COIL, SKA2, PRR11, AC025048.1, INTS2, ICAM2, ERN1, ENSG00000289957, ENSG00000291117,
ENSG00000237854, ENSG00000291214, RAB37, ACOX1, TEN1, TEN1-CDK3, CYTH1, USP36, SLC26A11, SGSH, NPLOC4, DUS1L, CCDC57, CSNK1D, ENSG00000287737, PSMG2, RPRD1A, ATP5F1A, HAUS1, ENSG00000267764, ELAC1, ENSG00000267699, PIGN, ZCCHC2, UQCR11,
ENSG00000267059, NCLN, DNM2, MIR638, ZNF433-AS1, RNASEH2A, TRMT1, MIR27A, MIR23A, MIR24-2, GIPC1, NDUFB7, KLF2, OCEL1, MAP1S, RPL18A, LSM4, ZNF506, ENSG00000267581, C19orf12, ENSG00000289030, ZNF181, AC020910.5, LINC00665, SPINT2,
C19orf47, DEDD2, PHLDB3, ZNF283, ZC3H4, BICRA, LMTK3, PRMT1, C19orf48P, CLDND2, ENSG00000269403, ZNF611, ZNF888, ENSG00000269646, LENG1, PPP6R1, ZNF628, ENSG00000269859, ZNF304, AC005261.2, ZNF547, TRAPPC2B, ENSG00000268133, ZNF419, ENSG00000268107,
ZNF551, ENSG00000269026, ZNF814, ENSG00000289136, ODC1, ENSG00000257135, NBAS, TMEM214, AGBL5, SNX17, HEATR5B, GPATCH11, SULT6B1, CEBPZOS, AC009236.2, CRIPT, PIGF, CALM2, ANXA4, PCBP1, DUSP11, POLE4, PDCL3, ENSG00000289077, BUB1,
LOC105373554, AC093675.1, NR4A2, DYNC1I2, IFT70B, PMS1, ORMDL1, ANKRD44, FAM117B, CREB1, RPE, ANKZF1, ATG9A, CUL3, SP110, DIS3L2, MRPS26, CDC25B, ENSG00000274949, MAVS, THBD, PYGB, ACSS2, PROCR, DLGAP4,
RBL1, AL136172.1, PKIG, KCNB1, SNAI1, PARD6B, NKAIN4, CBR1, ENSG00000289001, CBR3-AS1, ENSG00000223741, LCA5L, PRDM15, ABCG1, LOC101928796, C21orf58, DGCR8, ZNF70, PITPNB, TTC28-AS1, ENSG00000277460, CSNK1E, TCF20, ENSG00000182057, EFCAB6,
EFCAB6-DT, NUP50, NUP50-DT, SIRAL2, LOC730668, CDPF1, ENSG00000289858, GTSE1, GTSE1-DT, ZBED4, NCAPH2, LMF2, TBC1D5, LOC105376975, NGLY1, ACAA1, GORASP1, TTC21A, ENSG00000223797, ZNF620, CTNNB1, SEC22C, ZKSCAN7, DHX30, PLXNB1,
PRKAR2A, PRKAR2A-AS1, TRAIP, TMEM115, GNL3, PBRM1, DENND6A, DENND6A-DT, CEP15, SCAANT1, KBTBD8, AC020655.1, FRMD4B, GBE1, DCBLD2, AC091212.1, TBC1D23, AC129803.1, AC117509.1, AC026341.1, PIK3R4, MSL2, NCK1, NCK1-DT, DIPK2A,
ENSG00000244541, LOC100287290, TRIM59, TRIM59-IFT80, ZBBX, SKIL, KLHL6, VPS8, IL1RAP, ENSG00000233058, ACAP2, NAA50P2, RPL35A, ENSG00000226435, ENSG00000291192, ATP5ME, MYL5, MAEA, SLBP, LYAR, ZBTB49, ATP8A1, ENSG00000260519, SLAIN2, CHIC2,
SRP72, ENSG00000289393, REST, ADAMTS3, AC131944.1, PYURF, PIGY, PIGY-DT, HERC3, TIGD2, PDLIM5, OSTC, SEC24D, HSPA4L, AC112236.2, DCLK2, MAP9, TMEM192, HPF1, SPATA4, CASP3, CFAP97, ICE1-DT, LINC02236, MARCHF6,
MARCHF6-DT, ANXA2R-AS1, PARP8, SLC38A9, IL6ST, TRIM23, TRAPPC13, SHLD3, KGD4, CCDC125, MRPS27, PTCD2, HEXB, HOMER1, AC104123.1, FAM174A, FAM174A-DT, PAM, FER, TNFAIP8, LYRM7, FAM13B, ENSG00000246323, PCDHA13, ENSG00000278901,
TCOF1, SAP30L, SAP30L-AS1, RNF145, CDHR2, RAB24, TMED9, RMND5B, CNOT6, TMEM14C, DEK, H4C1, ZNF322, ZSCAN12, TRIM27, VARS1, WHR1, DXO, SLC39A7, RXRB, ITPR3, RPS10, RPS10-NUDT3, TFEB, MRPS10,
TBCC, SUPT3H, TMEM14A, ENSG00000229862, PGM3, RWDD2A, ZNF292, PRDM1, MAP7, MAP7-AS1, PEX7, SLC35D3, LOC124900217, FUCA2, AL138916.1, STXBP5, SRP72P2, WTAP, MRPL18, ENSG00000289838, GPR146, ELFN1-AS1, SNX8, BRAT1, ZNF316,
PHF14, ETV1, CBX3, FKBP14, ENSG00000237004, POLR2J4, ENSG00000273432, ENSG00000290872, VOPP1, CCT6A, PSPH, GNAI1, ANKIB1, KRIT1, ENSG00000285953, ENSG00000289027, VPS50, ATP5MF, ATP5MF-PTCD1, GJC3, AC004522.3, COPS6, LAMTOR4, ENSG00000288976, SYPL1,
SAMTOR, AGBL3, ZC3HAV1, UBN2, AGAP3, SMARCD3, CSGALNACT1, EXTL3-AS1, LEPROTL1, ENSG00000289334, NSD3, AC087623.2, LETM2, ENSG00000289275, SDCBP, MTFR1, AC084082.1, ZBTB10, AC009812.1, ENSG00000258256, TMEM64, LOC124906712, NDUFAF6, CFAP418, NIPAL2,
COX6C, AC105328.1, ENSG00000253395, ENSG00000202360, EIF3E, RNF139, RNF139-DT, LRATD2, ENSG00000280326, AC134682.1, THEM6, LNCOC1, RHPN1, RHPN1-AS1, SHARPIN, MAF1, TTC39B, NDUFB6, B4GALT1, B4GALT1-AS1, MYORG, VCP, ATOSB, RNF38, ENSG00000289159,
VPS13A, IARS1, FAM120AOS, ENSG00000158169, PTCH1, ANKS6, PTBP3, WDR31, ALAD, TMEM268, PHF19, RAB14, HSPA5, HSPA5-DT, NIBAN2, PTGES2, PTGES2-DT, BBLN, CIZ1, SH3GLB2, QRFP, VAV2, MAN1B1, MAN1B1-DT, TUBB4B,
ENSG00000289570, ATP6AP2, MAGEH1, MIR4536-2, MIR4536-1, NBDY, SPIN2B, AL022157.1, PIN4, BRWD3, LOC124905202, MORF4L2, ENSG00000231154, MOSPD1, RTL8A, ZNF75D, ZNF449, MTMR1, ENSG00000063587, G6PD, ENSG00000272438, UBE2J2, DVL1, AL590822.1, AL031848.2,
SRM, CPLANE2, CROCCP3, ENSG00000283234, KDF1, MAP3K6, AL354919.2, BSDC1, TMEM35B, ENSG00000284773, NFYC, YBX1, ARTN, DOCK7, DOCK7-DT, RABGGTB, SNORD45C, MIGA1, RNA5SP21, AC092807.3, ZNF644, BTBD8, ALG14, STRIP1, LOC105378895,
WDR77, ATP5PB, TTF2, CD101-AS1, RNVU1-2A, POLR3GL, ANKRD34A, FLAD1, IQGAP3, BCAN-AS2, F11R, MIR5187, RABGAP1L, XPR1, KIAA1614, NPL, ADIPOR1, C1orf116, PTPN14, DUSP10, TP53BP2, SRP9, LINC01703, PSEN2, ARF1,
DISC1, EXO1, ENSG00000288723, ADSS2, ZNF692-DT, LARP4B, ENSG00000289994, ASB13, CDNF, AL158211.3, ENSG00000254929, ASAH2B, AL589794.2, CISD1, CTNNA3, VPS26A, PALD1, COMTD1, ENSG00000226659, GLUD1, SHLD2, ERLIN1, SLF2, AL138762.1, POLL,
DPCD, OGA, KCNIP2-AS1, C10orf95-AS1, STN1, GSTO2, MIR4482, CFAP58, CFAP58-DT, DUSP5, MCMBP, MRPL17, LMO1, EIF4G2, BTBD10, AC021269.3, E2F8, TCP11L1, CSTF3, CSTF3-DT, CAPRIN1, LOC101929918, NAT10, OSBP, INCENP,
AP002793.1, ENSG00000254454, GANAB, SPINDOC, LOC102723878, ATG2A, SLC25A45, RNASEH2C, RCE1, PITPNM1, CDK2AP2, NUDT8, MYO7A, FZD4, FZD4-DT, MRE11, ANKRD49, ARHGAP42, CASP4, SIK2, TTC12, TTC12-DT, ZPR1, PCSK7, RNF214,
KMT2A, ENSG00000255239, JHY, GRAMD1B, DDX25, PUS3, SNX19, AP000911.1, AC004803.1, ERC1, TEAD4, DNAI7, ETFRF1, ERGIC2, AMN1, AMN1-AS1, BICD1, BICD1-AS1, AC006197.2, SLC38A1, TUBA1A, LETMD1, SMAGP, SLC61A1, HOXC9,
ORMDL2, SARNP, PA2G4, COQ10A, PTGES3, LOC128125814, PIP4K2C, CYP27B1, DPY19L2, HELB, PTPRB, PHLDA1, ENSG00000257839, AC010201.3, AC010201.1, ENSG00000139323, WASHC3, TDG, ENSG00000288744, OAS3, SDSL, ENSG00000290033, VSIG10, P2RX4, FBRSL1,
LINC00327, ENSG00000186184, UFM1, LINC00571, ELF1, MTRF1, AKAP11, AL138963.4, ITM2B, NEK5, PCDH9, IPO5, ANKRD10, LAMP1, ENSG00000259060, DHRS4-AS1, KHNYN, CBLN3, HEATR5A, HEATR5A-DT, NPAS3, RN7SL2, AL627171.1, FRMD6, GNPNAT1,
GNPNAT1-DT, PELI2, AL138995.1, DHRS7, PPM1A, RHOJ, ADAM21, SYNJ2BP, SYNJ2BP-COX16, ZC2HC1C, TTLL5, ERG28, ENSG00000275198, GLRX5, SNHG10, PPP2R5C, ENSG00000259088, AL118558.3, ENSG00000289482, TNFAIP2, TRMT61A, ENSG00000260285, LOC124903398, FAN1, LPCAT4,
THBS1, SQOR, SLC12A1, CTXN2, TMOD3, APH1B, SPG21, CLPX, PARP16, SMAD3, MAP2K5, MAP2K5-DT, ENSG00000260173, NEIL1, ENSG00000275645, IREB2, CHRNA5, MORF4L1, TM6SF1, BNC1, UBE2Q2P1, LINC00933, PDE8A, KIF7, ANPEP,
SEMA4B, FURIN, MAN2A2, HDDC3, IGF1R, AC120498.9, JPT2, SRRM2-AS1, SRRM2, LOC124903629, ALG1, HAPSTR1, ZC3H7A, AC010654.1, RRN3P1, POLR3E, XPO6, ZNF688, AC002310.2, PRR14, OGFOD1, NUDT21, MT1X, ENSG00000259827, PSME3IP1,
RSPRY1, CMTM3, CTCF, LOC100505942, SLC12A4, VAC14, ATXN1L, CBFA2T3, CDK10, LINC02166, CAMTA2, ENSG00000262678, AC004771.3, NUP88, RPAIN, NLRP1, ENSG00000262302, SNORA48, ENSG00000214999, FLII, RAD51D, SLFN5, AC022916.1, ENSG00000289211, MRM1,
SOCS7, PIP4K2B, MED1, STAT5B, STAT5A, COASY, HROB, ENSG00000233483, SPATA32, EPN3, SPATA20, LUC7L3, SPAG9, CUEDC1, MAP3K3, ARHGAP27P1-BPTFP1-KPNA2P3, MIR6080, CEP112, LOC124904048, ARSG, LLGL2, UBALD2, CBX8, SLC16A3, TGIF1,
AFG3L2, PTPN2, CEP192, ENSG00000266969, ABHD3, RNF125, ENSG00000263917, RNF138, ENSG00000265008, ACAA2, SCARNA17, ENSG00000252139, ENSG00000267322, CXXC1, ME2, RELCH, EEF2, FEM1A, AC005523.1, TICAM1, ICAM3, ENSG00000286098, ENSG00000257355, ZNF878, ZNF443,
ENSG00000268870, BRME1, CC2D1A, ADGRE5, ARRDC2, ENSG00000273654, UPF1, SUGP2, ARMC6, ZNF708, ZNF429, AC092279.1, URI1, NUDT19, ENSG00000267475, ENSG00000277013, ENSG00000289539, LINC02965, KMT2B, U2AF1L4, ENSG00000188223, PSENEN, ENSG00000267120, LIN37, GMFG,
TMEM91, TGFB1, MEGF8, ENSG00000213904, PVR, KPTN, ENSG00000268061, NAPA, AC010519.1, BICRA-AS2, ZNF432, AC011468.5, ZNF816, ZNF816-ZNF321P, SYT5, LINC01864, ZNF776, ZNF135, RSAD2, CMPK2, RAB10, MAPRE3, EIF2B4, MRPL33, LOC100505774,
PPP1CB, RASGRP3, MAP4K3, MAP4K3-DT, EML4, EML4-AS1, AC010883.3, PPM1B, ENSG00000273106, ENSG00000285542, ENSG00000226756, SLC1A4, MEIS1, PPP3R1-AS1, MXD1, CCT7, FBXO41, ALMS1, ENSG00000285068, RTKN, MOGS, AC005041.5, ENSG00000232504, POLR1A, PTCD3,
AC021188.1, ENSG00000230690, GCC2-AS1, CCDC93, ENSG00000279227, WDR33, MGAT5, ENSG00000234350, ERICH2, GPR155, ENSG00000226853, LINC01117, CHROMR, CALCRL, INPP1, MFSD6, NEMP2, NEMP2-DT, ENSG00000225979, KCTD18, ALS2, AC021016.3, ITM2C, COPS7B, SCLY,
ANKMY1, GPR35, NOP56, MIR1292, BFSP1, GZF1, TPX2, ENSG00000289492, CHMP4B, ZNF341-AS1, SPAG4, CPNE1, RBM12, SRC, TNNC2, SNX21, PMEPA1, NKILA, ARFGAP1, CXADR, SCAF4, OLIG1, AP000282.1, ENSG00000159216, CBR3,
ZNF295-AS1, ZBTB21, PCNT, TUBA8, ENSG00000281548, LZTR1, AC002470.1, SDF2L1, CABIN1, CHEK2, MORC2, TUG1, LIMK2, CARD10, GCAT, DDX17, CBY1, FAM227A, ENSG00000261202, LOC101927344, MAPK11, AC000050.1, ARL8B, EDEM1, TATDN2,
ENSG00000289763, CHCHD4, TMEM43, AC090945.1, SATB1, SLC4A7, RBMS3, LINC01985, OSBPL10, ZNF860, CMTM6, PDCD6IP, PDCD6IP-DT, NKTR, FYCO1, ENSG00000288717, TWF2, ARHGEF3, ENSG00000242242, NECTIN3, QTRT2, CCDC191, GOLGB1, ENSG00000288868, UMPS,
ENSG00000288713, TPRA1, ABTB1, ACAD9-DT, RYK, ARMC8, NME9, ESYT3, RNF13, TSC22D2, RARRES1, GPR160, DVL3, SENP2, ENSG00000250634, CPEB2-DT, ENSG00000205794, N4BP2, COMMD8, LOC107986277, NFXL1, NIPAL1, CNGA1, TXK, DCK,
ANTXR2, CFAP299, THAP9, THAP9-AS1, RAP1GDS1, ENSG00000214559, BANK1, SLC9B1, PDE5A, EXOSC9, ENSG00000251526, USP38, USP38-DT, OTUD4, TMEM184C, ENSG00000251298, SH3D19, CTSO, STOX2, ICE1, DNAH5, TRIO, ANKH, ENSG00000272057, WDR70,
FBXO4, CCL28, IL6ST-DT, PPWD1, CENPK, AC093523.1, AK6, RAD17, TAF9, HMGCR, AC008897.2, MACIR, ENSG00000224032, SNORA13, FBN2, LINC02863, SHROOM1, SMAD5, SPATA24, ANKHD1, ANKHD1-DT, ANKHD1-EIF4EBP3, IK, NDUFA2, MIR3655,
ARHGEF37, SLC26A2, ENSG00000289970, MRPL22, MXD3, PRR7, WRNIP1, TRIM38, H4C5, TRIM26, GNL1, PRR3, CUTA, ZFAND3, CUL9, XPO5, POLH, SLC35B2, LINC00680, LOC101927293, ENSG00000283352, SCAT8, KHDC1, LOC124901355, AKIRIN2,
SESN1, CEP57L1, SMPD2, PPIL6, TUBE1, FAM229B, SMPDL3A, NCOA7, RNF146, AKAP7, MAP3K5, ARFGEF3, REPS1, CITED2, ENSG00000229017, EPM2A, AL023806.1, RAET1E, ENSG00000285991, SCAF8, SNX9, SERAC1, GTF2H5, ADAP1, TMEM184A,
EIF3B, AC072054.1, AC004895.1, DAGLB, INTS15, ZNF853, MIOS, ENSG00000272894, ICA1, ENSG00000229970, ENSG00000244239, BBS9, ENSG00000287249, LINC03211, CCT6P1, LINC03006, CCT6A2P, BAZ1B, RCC1L, ADAM22, SLC25A13, ZNF655, ENSG00000272647, MOSPD3, FBXL13,
BCAP29, AC004839.2, LAMB1, AHCYL2, AGK, AGK-DT, TRBV13, PRKAG2, FBXO25, C8orf58, MIR6876, POFUT3, EIF4EBP1, SPIDR, CHD7, LRRCC1, CA13, RIPK2, PARAIL, RBM12B, RBM12B-DT, RBM12B-AS1, CCNE2, RNF19A, RAD21,
RAD21-AS1, MIR3610, NTAQ1, TYW2, GFUS, ADCK5, SLC33A2, GLIS3, ENSG00000228322, ZDHHC21, FOCAD-AS1, CDKN2B-AS1, AL449423.1, SMU1, ANKRD18B, RPP25L, CCDC107, RMRP, ZBTB5, LINC01410, RNA5SP283, AL512625.3, ADGRF5P1, VPS13A-AS1, QNG1,
ISCA1, CDK20, ZNF367, ZNF510, TRMO, AL499604.1, PSMB7, ENSG00000229582, STXBP1, SET, ABL1, FAM78A, CACFD1, SLC2A6, BRD3OS, ENSG00000238058, NPDC1, AL807752.3, TPRN, EXD3, NOXA1, TCEANC, SMS, CXorf58, APOO,
USP11, SLC35A2, SPIN4, LOC105373244, SNX12, UPRT, ABCB7, SLC25A5, SLC25A5-AS1, RBMX2, FMR1, FMR1-AS1, ENSG00000274086, TMEM185A, EOLA2, EOLA2-DT, IDH3G, SSR4, DNASE1L1, TAFAZZIN, FAM3A, ENSG00000225880, LINC01128, ENSG00000230021, ISG15,
CAMTA1, PGD, PRDM2, DNAJC16, ENSG00000227959, TMCO4, EIF4G3, ZNF436, ZNF436-AS1, TMEM50A, SELENON, XKR8, AL512288.1, MATN1-AS1, PEF1, ENSG00000235790, AC114488.3, ENSG00000290045, AL109945.1, ZSCAN20, GJB3, MNMIP1, STK40, UTP11, BMP8B,
LOC101929536, ENSG00000285728, KDM4A, ENSG00000284989, USP24, LINC00466, SLC35D1, KYAT3, RBMXL1, ENSG00000224093, MIR760, AL049796.1, CLCC1, AL450468.2, CEPT1, DRAM2, VANGL1, SLC22A15, MAN1A2, ENSG00000203804, ENSG00000289457, INTS3, ENSG00000289935, SLC39A1, ATP8B2,
LMNA, IFI16, RGS5-AS1, CD247, PRDX6-AS1, COP1, ENSG00000236021, TOR3A, RO60, UCHL5, CAMSAP2, CD34, FLVCR1, FLVCR1-DT, IARS2, MARK1, DISP1, ENSG00000288999, TMEM63A, RNF187, ENSG00000279306, TAF5L, URB2, ENSG00000289057, NID1,
ZNF672, PFKP, MCM10, HSPA14, MSANTD7, MLLT10, THNSL1, ZNF438, ZNF25, ZNF25-DT, BMS1P1, WASHC2A, WASHC2EP, ENSG00000226200, UBE2D1, CCDC6, CDK1, EGR2, JMJD1C, AIFM2, SGPL1, ENSG00000289738, PPP3CB, PPP3CB-AS1, USP54,
ADK, AP3M1, ENSG00000272692, AC010997.5, KLLN, MLDHR, EXOC6, LZTS2, GBF1, ADRB1, PRLHR, BUB3, BCCIP, UROS, FANK1, AP006621.4, CRACR2B, TOLLIP, SLC67A1, RRP8, ILK, AC091564.2, ZNF214, NLRP14, RIC3,
RIC3-DT, PRDM11, ATG13, HARBI1, CNOT12, AP000781.1, FAM111A-DT, LOC100422399, AP000640.1, SYT7, TTC9C, BATF2, SNX15, CAPN1, DRAP1, RAB1B, ENSG00000254762, RIN1, B4GAT1, B4GAT1-DT, SSH3, CORO1B, ENSG00000289343, PDE2A, LINC02757,
ACER3, KCTD14, PCF11, CCDC83, ENSG00000279742, ARHGAP42-AS1, BIRC3, DIXDC1, BACE1, DDX6, AP004609.3, H2AX, FBXL14, LRRC23, PTPN6, PHC1, FGD4, PCED1B, SLC48A1, PRR13, ENSG00000257379, MAP3K12, CD63-AS1, AC034102.6, TIMELESS,
GNS, KCNMB4, ENSG00000258048, AC091214.1, POC1B-GALNT4, LINC01619, TMPO, TMPO-AS1, NUP37, PARPBP, TTC41P, HSP90B1, MIR3652, AC078929.1, FICD, LINC01498, GLTP, IFT81, VPS29, CABP1, P2RX7, ORAI1, ATP6V0A2, MTMR6, RNF6,
AL138966.2, ENSG00000225039, N4BP2L2, LHFPL6, ENSG00000289852, ENSG00000233672, ATP7B, ALG11, NEK3, OBI1, RAB20, CDC16, OXA1L, OXA1L-DT, PSMB5, AP4S1, STRN3, MIA2, DMAC2L, BMP4, TRMT5, SLC38A6, SGPP1, FUT8, ENSG00000276116,
ZFYVE26, MAP3K9, DCAF4, DNAL1, MIDEAS-AS1, YLPM1, SNW1, SLIRP-OT1, SEL1L, LYSET, MOAP1, ENSG00000259066, ATG2B, GSKIP, ENSG00000259717, AL132712.1, MIR4710, DPH6, DPH6-DT, KNSTRN, GCHFR, SPINT1, SPINT1-AS1, INO80, PDIA3,
CATSPER2P1, DMXL2, RAB27A, DENND4A, TIPIN, RNU6-1, NEO1, AC090826.2, COX5A, SNX33, ADAMTS7, TMED3, HDGFL3, FES, ARRDC4, ENSG00000259424, SPATA41, CIAO3, PRSS27, NAGPA, CLEC16A, PARN, LDAF1, DNAH3, SBK1,
TMEM219, YPEL3, YPEL3-DT, ZNF48, AC074050.2, CLUHP3, ABCC12, RBL2, ENSG00000288801, ADGRG1, LOC388282, MMP15, CSNK2A2, GOT2, CBFB, TRADD, THAP11, TAT-AS1, ZFHX3, BCAR1, CMC2, CENPN, ENSG00000286221, GAN, ENSG00000289067,
GSE1, VPS9D1, DPH1, RAP1GAP2, CTNS, SHPK, ENSG00000262304, EMC6, TAX1BP3, P2RX5, P2RX5-TAX1BP3, HASPIN, MINK1, EIF5A, TNFSF13, AC016876.3, CFAP52, STX8, GAS7, ENSG00000251537, AC005324.5, UBB, ALDH3A2, TP53I13, CRLF3,
RNF135, ENSG00000277511, RFFL, LOC101929494, KRT10-AS1, OSBPL7, PNPO, ENSG00000234494, AC091180.3, DLX4, XYLT2, VEZF1, ENSG00000280233, SLC16A6, MAP2K6, FDXR, MRPS7, GGA3, SLC25A19, MIR3678, GALK1, ENSG00000267737, CANT1, CBX2, RENO1,
ACTG1, SIRT7, GPS1, RFNG, AC132872.1, LINC01970, TYMS, ENSG00000176912, NAPG, GNAL, CEP76, RMC1, LAMA3, AC017100.1, RPL17-C18orf32, RPL17, SNORD58B, MALT1, MALT1-AS1, PTGR3, TCF3, KLF16, LMNB2, TLE6, TJP3,
STAP2, HDGFL2, SEMA6B, TIPE1, RAB11B, RAB11B-AS1, KRI1, SMARCA4, SWSAP1, AC024575.1, ENSG00000213297, ZNF625, IL27RA, AC022098.2, AC005785.1, AKAP8, MED26, ENSG00000141979, F2RL3, FKBP8, ENSG00000266904, ZNF56P, ZNF536, AC005597.1, GARRE1,
GRAMD1A, HPN, FXYD5, FFAR2, HAUS5, HAUS5-DT, NFKBID, ENSG00000280194, ZNF585B, HNRNPL, ENSG00000268510, PSMC4, ZNF780B, AKT2, SERTAD3, XRCC1, PINLYP, ZNF112, CEACAM16-AS1, MIR3191, LIG1, ZSWIM9, ENSG00000269388, ZNF701, ZNF543,
FAM110C, HPCAL1, LOC101929691, PUM2, WDCP, SLC35F6, SLC5A6, ATRAID, TTC27, AC013480.1, COX7A2L, DYNC2LI1, RHOQ, ATP6V1E2, ENSG00000273269, RTN4, CFAP36, LINC02579, RAB1A, APLF, FBXO48, TGFA, ZNF638, WDR54, ENSG00000159239,
C2orf81, ACTR1B, LINC02611, AC079447.1, C2orf15, ANAPC1, MERTK, RABL2A, RPL23AP7, PTPN4, BIN1, NMI, RBMS1, B3GALT1, AC073050.1, SSB, TLK1, DLX1, MAP3K20, OLA1, LINC01116, DUSP19, PLCL1, C2orf69, LOC101927687,
CATIP-AS1, ENSG00000288819, TTLL4, ZFAND2B, DOCK10, RHBDD1, ENSG00000290086, SP100, ACKR3, DUSP28, ZCCHC3, TBC1D20, DDRGK1, AP5S1, PRNP, ENSG00000182621, ZNF337, ENSG00000226465, TTLL9, RNA5SP481, NOL4L, LOC101929698, CBFA2T2, PIGU, BLCAP,
PABPC1L, AL021578.1, DBNDD2, PCIF1, AL162458.1, PREX1, FAM217B, PPP1R3D, LSM14B, ENSG00000289236, OGFR, MIR647, MIR1914, ADAMTS1, SOD1, ENSG00000234509, DYRK1A, AP001437.1, AP001437.2, MX1, PKNOX1, UBE2G2, ENSG00000236519, DIP2A, MIR648,
GNB1L, ENSG00000289960, ARVCF, ENSG00000289564, AL008721.2, ASPHD2, MIR548J, HSCB, MORC2-AS1, ENSG00000213888, FBXO7, LARGE1, MIR658, ZC3H7B, PRR5, PIM3, AC026202.3, TTLL3, IL17RE, VHL, ENSG00000272410, NR2C2, FGD5-AS1, KAT2B, UBE2E1,
ENSG00000223791, CMTM7, EXOG, ENSG00000284669, AC099541.1, TRAK1, NME6, ENSG00000289043, RNF123, MST1, MAPKAPK3, ENSG00000272762, PPM1M, STAB1, PRKCD, ACTR8, PDHB, AC112219.2, ZNF717, LINC02050, ZNF654, LOC128031834, PROS1, CBLB, ENSG00000288848,
LINC01990, LRRC58, BTNL12P, NDUFB4, SLC41A3, SLC41A3-AS1, PLOD2, P2RY1, B3GALNT1, ENSG00000240429, MCF2L2, MAP6D1, AP2M1, ABCF3, FYTTD1, ZNF141, AC079140.6, CTBP1, LETM1, TNIP2, LCORL, PI4K2B, PDS5A, TEC, FRYL,
AC104066.4, FIP1L1, ENSG00000282278, ENSG00000287534, CLOCK, RUFY3, HPSE, GPAT3, ENSG00000289532, PLA2G12A, ELOVL6, ANXA5, AC053545.1, RAB33B, RAB33B-AS1, ENSG00000290022, ENSG00000196951, TBC1D9, ENSG00000273472, AC097372.1, TRIM2, GASK1B-AS1, TMEM144, FAM218A, SAP30-DT,
TRAPPC11, RWDD4, PRIMPOL, ACSL1, ENSG00000286256, MTNR1A, ENSG00000272297, CLPTM1L, ENSG00000286388, ENSG00000288549, ENSG00000250767, ENSG00000289056, PELO-AS1, NDUFS4, SREK1IP1, CWC27, CENPH, ENSG00000280187, TNPO1, MTX3, SERINC5, ENSG00000288741, MSH3, DHFR, SLF1,
KIAA0825, AC025766.1, RIOK2, AC008883.3, MAN2A1, HSD17B4, AC063976.1, SLC22A4, AC005355.1, ENSG00000254363, GNPDA1, LARS1, SH3TC2, MIR584, SH3TC2-DT, LARP1, MIR3142HG, FGF18, KIAA1191, NSD1, DDX41, NHP2, ENSG00000289726, MGAT4B, TBC1D9B,
ENSG00000233937, PSMG4, SSR1, ERVFRD-1, KIAA0319, CARMIL1, H2AC4, H3C3, SCAND3, SCAND3-AS1, ABCF1, ENSG00000290047, MRPS18B, PPP1R10, HSPA1B, ENSG00000289829, MIR219A1, RING1, ENSG00000288751, GRM4, MAPK14, STK38, MTCH1, FOXP4, FOXP4-AS1,
ENSG00000124593, PRICKLE4, KHDC1-AS1, ENSG00000243501, TENT5A, IBTK, TPBG, PNRC1, PNRC1-DT, LYRM2, PREP, ENSG00000286084, MICAL1, ENSG00000286691, CDK19, NT5DC1, LOC124901385, EPB41L2, SLC18B1, HEBP2, ENSG00000215878, TAB2, PCMT1, DYNLT1, SOD2,
SUN1, GNA12, CCZ1, TMEM106B, ITGB8, MIR6838, ENSG00000280890, ZNF107, ASL, CLDN4, HIP1, TMEM120A, ENSG00000289059, TMEM243, STEAP1, FZD1, AKAP9, CASD1, DYNC1I1, MBLAC1, AC073842.2, ARMC10, SRPK2, FAM3C, IQUB,
POT1, ENSG00000224897, LOC124900246, PARP12, RNU1-58P, RAB19, GSTK1, CUL1, ZNF783, ZNF777, ZNF767P, ZNF862, NCAPG2, CLDN23, CTSB, DLC1, TUSC3, ASAH1, ENSG00000245281, RHOBTB2-AS1, RBPMS, RBPMS-AS1, RAB11FIP1, ADAM9, TM2D2,
SGK3, RPL7, UBE2W, ENSG00000258677, ENSG00000286113, IL7, ENSG00000285744, MRPS28, ZFAND1, E2F5, ENSG00000260493, CIBAR1, CIBAR1-DT, RIMS2, CCN3, LOC101927588, GSDMC, DENND3, DOCK8, GLDC, CCDC171, ACER2, AL391834.3, UBE2R2-AS1, UBE2R2,
UNC13B, AL512604.3, EBLN3P, ENTREP1, OSTF1, GNA14, CDC14B, AL590705.1, ENSG00000254483, SUGT1P4-STRA6LP, TMEM245, SUSD1, NR6A1, LMX1B-DT, LMX1B, FPGS, ZDHHC12, ENSG00000223478, ENSG00000224988, RALGDS, PHPT1, ENSG00000288873, FBXW5, C8G, ENSG00000148362,
RNF229, NELFB, SLC25A6, MSL3, BCLAF3, RPS6KA3, KLHL15, ZFX, ZFX-AS1, KDM6A, ZNF41, ENSG00000196741, TIMP1, PQBP1, TIMM17B, MAGED1, OPHN1, PJA1, CHM, TCEAL8, NXT2, WDR44, THOC2, XIAP, ENSG00000235189,
MBNL3, ENSG00000232725, DKC1, RPS4Y1, AC006040.1, ARHGEF16, ENSG00000237436, VAMP3, MAD2L2, VPS13D, DDI2, ENSG00000224459, ENSG00000288636, RCC2, ENSG00000290096, MRTO4, EMC1, FUCA1, PAQR7, HMGN2, EPB41, LAPTM5, PTP4A2, AC114489.1, MYCBP,
RIMKLA, P3H1, CCDC24, CMPK1, EPS15-AS1, AC096536.2, DHCR24, ENSG00000233203, NFIA, PGM1, JAK1, FUBP1, RPL10AP4, CTBS, ENSG00000284882, DDAH1, CDC7, FNBP1L, SLC44A3-AS1, SNX7, RTCA, ENSG00000224616, VAV3, VAV3-AS1, CFAP276,
KCNA2, TRIM33, ATP1A1, LIX1L, ANP32E, DENND4B, ARHGEF2-AS2, SEMA4A, MIR9-1HG, NAXE, SH2D2A, ARHGEF11, DCAF8-DT, DCAF8, ITLN2, RPS17P6, AL359962.3, ATP1B1, RABGAP1L-DT, MRPS14, KIAA0040, QSOX1, LAMC1, GLRX2, CDC73,
PKP1, LAD1, AC119427.1, ARL8A, AL592146.2, IKBKE, RCOR3, NEK2-DT, LPGAT1, LPGAT1-AS1, CENPF, ENSG00000289962, ITPKB-IT1, GUK1, GALNT2, DRC8, PFKFB3-AS1, CAMK1D, SEPHS1, ENSG00000289585, SUV39H2, ENSG00000272853, MIR1915, MTPAP, ENSG00000289412,
EPC1, ZNF33A, ENSG00000285712, AL137026.3, BICC1, JMJD1C-AS1, AC022387.2, HNRNPH3, PBLD, ANXA7, AC073389.1, NDST2, ENSG00000272916, SAMD8, TMEM254, ENSG00000230091, IFIT2, LIPA, IFIT5, FGFBP3-AS1, FGFBP3, SLC35G1, SORBS1, ENSG00000225850, FRAT2,
MARVELD1, GOLGA7B, GOLGA7B-DT, HPS6, FBXL15, TRIM8, ENSG00000273485, XPNPEP1, ADD3, ADD3-AS1, PDCD4, ENSG00000203497, ENSG00000288933, PSTK, CTBP2, ENSG00000289568, IFITM3, LOC124906938, PIDD1, CHID1, PGAP2, SMPD1, DENND2B, SBF2-AS1, LINC02709,
LOC101928053, GALNT18-AS1, ENSG00000255400, PARVA, CYP2R1, QSER1, ENSG00000255007, SLC43A1, ENSG00000254601, DTX4, MACROD1, RASGRP2, CAPN1-AS1, FRMD8, SLC29A2, RBM4B, TCIRG1, MRPL48, ENSG00000254699, SMCO4, CWC15, KDM4D, SLC35F2, IFT46, NLRX1,
ENSG00000289553, LOC403312, ENSG00000279711, ENSG00000111671, RPL13P5, RIMKLB, AC006581.2, SMIM10L1, AC134349.1, MGP, ERP27, RASSF8, RASSF8-AS1, MRPS35, ENSG00000256377, RESF1, ENSG00000255760, SLC2A13, PUS7L, IRAK4, SLC38A2, SLC38A2-AS1, VDR, TUBA1B, LIMA1,
NR4A1, SPRYD3, HNRNPA1, ZNF385A, AC079313.2, ENSG00000144785, CNPY2, GLS2, AC026120.3, SHMT2, GLI1, MBD6, METTL1, EEF1AKMT3, ENSG00000257921, LINC02420, SAXO6, RAP1B, ENSG00000289173, SLC35E3, YEATS4, RAB3IP, FAABTP, CSRP2, RLIG1,
VEZT, FGD6, IGF1, TCP11L2, TMEM263, UNG, AC007834.1, RAD9B, ENSG00000278993, PPTC7, PPP1CC, PXN, RNU4-2, ENSG00000256742, RILPL2, UBC, MIR5188, AACS, EP400P1, SACS, ALOX5AP, STARD13, INTS6-AS1, LOC101929657, DNAJC3,
DNAJC3-DT, TMTC4, ENSG00000289594, AL163534.1, CARS2, ADPRHL1, OSGEP, APEX1, TRAV14DV4, EMC9, SDR39U1, ENSG00000258744, ARHGAP5, RALGAPA1, CLEC14A, SEC23A, SEC23A-AS1, GEMIN2, MIA2-AS1, RPS29, KLHDC1, VCPKMT, STYX, FERMT2, AL352979.4,
CNIH1, TMEM260, TIMM9, KIAA0586, PCNX4, PCNX4-DT, SYNE2, MTHFD1, ENSG00000234911, AKAP5, ZBTB25, ZBTB1, PCNX1, SIPA1L1, NPC2, ISCA2, TTC8, ATXN3, ENSG00000259059, MIR151B, ENSG00000258982, PPP1R13B, PPP1R13B-DT, CEP170B, BRF1,
PACS2, CYFIP1, RASGRP1, LOC105370777, PHGR1, CHST14, EXD1, CHP1, DUT, DUT-AS1, EID1, SCG3, GNB5, MYO5C, CCPG1, PIERCE2, DNAAF4, DNAAF4-CCPG1, MIR2116, FAM81A, CIAO2A, THSD4, CSK, MESD, ENSG00000277782,
ENSG00000259404, ENSG00000291062, NMB, LOC105371031, RN7SL346P, ENSG00000288872, LYSMD4, LINS1, ASB7, CRAMP1, ABCA3, ABCA17P, ENSG00000260565, LOC124900372, ZNF597, ENSG00000288935, HMOX2, NMRAL1, BFAR, LOC124903670, DCTPP1, ZNF768, ENSG00000278922, ZNF689, ENSG00000289491,
AC135048.2, KIFC3, ENSG00000245768, SLC7A6, SLC7A6OS, PRMT7, TANGO6, FCSK, ENSG00000260156, CMTR2, LOC102723786, WDR59, GABARAPL2, ACSF3, ANKRD11, TLCD3A, MIR22HG, RPA1, SMYD4, MIR212, MIR132, SMG6, ATP2A3, PIMREG, BCL6B,
KCTD11, ENSG00000288993, SLC25A35, PEMT, AC020558.1, ALKBH5, USP22, NATD1, PHF12, ENSG00000290082, AC005562.1, ENSG00000248121, ENSG00000290395, ENSG00000290928, AC079336.1, PSMB3, GRB7, LOC105371773, NBR2, UBTF, ARHGAP27, PLEKHM1, TBKBP1, SNX11, AC005920.1
